Compound: CHEMBL416288
Species: Homo sapiens
Database: DSigDB
Evidence: ChEMBL activity

Targets (7):
- CYP1A2 (cytochrome P450 family 1 subfamily A member 2): AC50 12589.2 nM
- HIF1A (hypoxia inducible factor 1 subunit alpha): Potency 2511.9 nM
- HSD17B10 (hydroxysteroid 17-beta dehydrogenase 10): Potency 1584.9 nM; Potency 19952.6 nM
- KDM4E (lysine demethylase 4E): Potency 31622.8 nM
- MAPT (microtubule associated protein tau): Potency 28183.8 nM
- THPO (thrombopoietin): Potency 12589.3 nM
- TP53 (tumor protein p53): Potency 10000.0 nM; Potency 19952.6 nM; Potency 31622.8 nM
